BIM 23454
Homo sapiens, DGIdb

Targets (5):
- SSTR4 (somatostatin receptor 4): inhibitor; GuideToPharmacology
- SSTR3 (somatostatin receptor 3): inhibitor; GuideToPharmacology
- SSTR2 (somatostatin receptor 2): inhibitor; GuideToPharmacology
- SSTR5 (somatostatin receptor 5): inhibitor; GuideToPharmacology
- SSTR1 (somatostatin receptor 1): inhibitor; GuideToPharmacology
